# identical protein binding (GO:0042802)

Organism: Mus musculus
Source: miEAA, GO Annotations indirect mature

microRNAs (652):
mmu-miR-488-3p, mmu-miR-18b-5p, mmu-miR-741-3p, mmu-miR-148a-3p, mmu-miR-291b-3p, mmu-miR-200c-5p, mmu-miR-673-5p, mmu-miR-467f, mmu-miR-669e-5p, mmu-miR-29b-3p, mmu-miR-429-3p, mmu-miR-3087-3p, mmu-miR-3098-3p, mmu-miR-539-5p, mmu-miR-2183, mmu-miR-669c-3p, mmu-miR-3066-5p, mmu-miR-362-3p, mmu-miR-1968-5p, mmu-miR-125a-3p, mmu-miR-380-3p, mmu-miR-1971, mmu-miR-17-5p, mmu-miR-27a-5p, mmu-miR-3095-5p,
mmu-miR-467g, mmu-miR-3074-1-3p, mmu-miR-684, mmu-miR-466e-5p, mmu-miR-3057-3p, mmu-miR-9-5p, mmu-miR-504-5p, mmu-miR-466i-3p, mmu-miR-466f, mmu-miR-3100-5p, mmu-miR-23a-3p, mmu-miR-434-3p, mmu-miR-219a-5p, mmu-miR-29b-1-5p, mmu-miR-486b-5p, mmu-miR-5116, mmu-miR-582-3p, mmu-miR-199b-3p, mmu-miR-297c-5p, mmu-miR-124-5p, mmu-miR-330-5p, mmu-miR-466j, mmu-miR-92a-3p, mmu-miR-466b-3p, mmu-miR-27b-3p,
mmu-miR-511-5p, mmu-miR-301b-3p, mmu-miR-154-5p, mmu-miR-204-5p, mmu-miR-470-5p, mmu-miR-7a-2-3p, mmu-miR-452-5p, mmu-miR-124-3p, mmu-miR-683, mmu-miR-10a-3p, mmu-miR-3097-5p, mmu-miR-1983, mmu-miR-3073a-5p, mmu-miR-764-5p, mmu-miR-670-5p, mmu-miR-139-5p, mmu-miR-200b-3p, mmu-miR-3074-5p, mmu-let-7a-5p, mmu-miR-411-3p, mmu-miR-3081-3p, mmu-miR-5104, mmu-miR-1928, mmu-miR-467e-3p, mmu-miR-3963,
mmu-miR-432, mmu-miR-351-5p, mmu-miR-381-3p, mmu-miR-376c-3p, mmu-miR-10b-5p, mmu-miR-140-3p, mmu-miR-127-3p, mmu-miR-3064-3p, mmu-miR-335-5p, mmu-miR-3106-5p, mmu-miR-466p-3p, mmu-let-7d-5p, mmu-miR-324-3p, mmu-miR-1969, mmu-miR-155-5p, mmu-miR-339-3p, mmu-miR-182-5p, mmu-miR-433-3p, mmu-miR-1952, mmu-miR-34b-3p, mmu-miR-363-3p, mmu-miR-298-5p, mmu-miR-677-5p, mmu-miR-28c, mmu-miR-34b-5p,
mmu-miR-144-3p, mmu-let-7e-5p, mmu-miR-450b-5p, mmu-miR-23b-3p, mmu-let-7i-5p, mmu-miR-672-3p, mmu-miR-93-5p, mmu-miR-26b-5p, mmu-miR-743a-3p, mmu-miR-30e-5p, mmu-miR-1192, mmu-miR-106b-5p, mmu-miR-181b-5p, mmu-miR-325-3p, mmu-miR-466d-3p, mmu-miR-463-3p, mmu-miR-682, mmu-miR-302a-3p, mmu-miR-3076-5p, mmu-miR-25-3p, mmu-miR-361-5p, mmu-miR-181d-5p, mmu-miR-466o-5p, mmu-miR-15a-5p, mmu-miR-1b-5p,
mmu-miR-599, mmu-miR-467e-5p, mmu-miR-761, mmu-miR-1961, mmu-miR-466i-5p, mmu-miR-31-5p, mmu-miR-467h, mmu-miR-463-5p, mmu-miR-669e-3p, mmu-miR-669k-3p, mmu-miR-465b-5p, mmu-miR-5122, mmu-miR-1902, mmu-miR-344g-5p, mmu-miR-346-5p, mmu-miR-669o-3p, mmu-miR-3090-3p, mmu-miR-2861, mmu-miR-5107-5p, mmu-miR-760-3p, mmu-miR-7b-5p, mmu-miR-466f-5p, mmu-miR-21a-3p, mmu-miR-3105-3p, mmu-miR-344f-5p,
mmu-miR-3093-5p, mmu-miR-5120, mmu-miR-96-5p, mmu-miR-96-3p, mmu-miR-1948-3p, mmu-miR-491-5p, mmu-miR-122-5p, mmu-miR-3065-5p, mmu-miR-185-5p, mmu-miR-148b-3p, mmu-miR-296-3p, mmu-miR-466c-3p, mmu-miR-494-3p, mmu-miR-3962, mmu-miR-130b-3p, mmu-miR-493-3p, mmu-miR-669d-5p, mmu-miR-882, mmu-miR-484, mmu-miR-709, mmu-miR-669f-3p, mmu-miR-380-5p, mmu-miR-1941-3p, mmu-miR-3057-5p, mmu-miR-222-3p,
mmu-miR-290a-3p, mmu-miR-19b-3p, mmu-miR-1950, mmu-miR-5113, mmu-miR-875-5p, mmu-miR-343, mmu-miR-3470b, mmu-miR-195a-5p, mmu-miR-875-3p, mmu-miR-130a-3p, mmu-miR-1843a-5p, mmu-miR-324-5p, mmu-miR-654-3p, mmu-miR-297b-5p, mmu-miR-3073a-3p, mmu-miR-141-5p, mmu-miR-3104-3p, mmu-miR-3472, mmu-miR-106a-5p, mmu-miR-694, mmu-miR-449c-5p, mmu-miR-200c-3p, mmu-miR-3068-5p, mmu-miR-1933-3p, mmu-miR-376b-3p,
mmu-miR-490-3p, mmu-miR-377-3p, mmu-miR-5046, mmu-miR-3069-3p, mmu-miR-1190, mmu-miR-291a-5p, mmu-miR-874-3p, mmu-miR-1936, mmu-miR-5114, mmu-miR-99b-5p, mmu-miR-127-5p, mmu-miR-350-3p, mmu-miR-210-3p, mmu-miR-721, mmu-miR-3070-3p, mmu-miR-1904, mmu-miR-331-3p, mmu-miR-466g, mmu-miR-410-3p, mmu-miR-5121, mmu-miR-141-3p, mmu-miR-101c, mmu-miR-669h-3p, mmu-miR-192-5p, mmu-miR-7217-5p,
mmu-miR-3969, mmu-miR-466l-5p, mmu-miR-375-3p, mmu-miR-1839-3p, mmu-miR-541-5p, mmu-miR-142a-5p, mmu-miR-6951-3p, mmu-miR-455-3p, mmu-miR-574-5p, mmu-miR-125b-1-3p, mmu-miR-675-3p, mmu-let-7g-5p, mmu-miR-382-3p, mmu-miR-3113-5p, mmu-miR-5125, mmu-miR-669a-3p, mmu-miR-466d-5p, mmu-miR-466p-5p, mmu-miR-486a-5p, mmu-miR-449a-5p, mmu-miR-881-3p, mmu-miR-214-3p, mmu-miR-183-5p, mmu-miR-495-3p, mmu-miR-669b-5p,
mmu-miR-653-5p, mmu-miR-34a-5p, mmu-miR-1930-5p, mmu-miR-453, mmu-miR-344d-3p, mmu-miR-466b-5p, mmu-miR-30a-5p, mmu-miR-378a-3p, mmu-miR-3474, mmu-miR-186-5p, mmu-miR-7042-3p, mmu-miR-669o-5p, mmu-miR-92b-3p, mmu-miR-590-3p, mmu-miR-138-5p, mmu-miR-3967, mmu-miR-105, mmu-miR-5130, mmu-miR-338-5p, mmu-miR-3105-5p, mmu-miR-802-5p, mmu-miR-1892, mmu-miR-294-3p, mmu-miR-18a-5p, mmu-miR-421-3p,
mmu-miR-101a-3p, mmu-miR-129-2-3p, mmu-miR-23b-5p, mmu-miR-451a, mmu-miR-1195, mmu-miR-7116-3p, mmu-miR-883b-5p, mmu-miR-146b-5p, mmu-miR-297a-5p, mmu-miR-466l-3p, mmu-miR-1894-3p, mmu-miR-30b-5p, mmu-miR-1249-3p, mmu-miR-215-5p, mmu-miR-669h-5p, mmu-miR-135b-5p, mmu-miR-190a-5p, mmu-miR-669j, mmu-miR-466o-3p, mmu-miR-1897-5p, mmu-miR-692, mmu-miR-370-3p, mmu-miR-503-5p, mmu-miR-676-3p, mmu-miR-29a-3p,
mmu-miR-291a-3p, mmu-miR-5133, mmu-miR-449b, mmu-miR-126a-5p, mmu-miR-681, mmu-miR-1955-5p, mmu-miR-133a-3p, mmu-miR-1191a, mmu-miR-1981-5p, mmu-miR-2136, mmu-miR-15b-5p, mmu-miR-3086-3p, mmu-miR-376a-3p, mmu-miR-759, mmu-miR-544-5p, mmu-miR-201-5p, mmu-miR-19a-3p, mmu-miR-208a-5p, mmu-miR-5118, mmu-miR-369-3p, mmu-miR-1943-5p, mmu-miR-216b-5p, mmu-miR-188-5p, mmu-miR-669a-3-3p, mmu-miR-743b-5p,
mmu-miR-129-1-3p, mmu-miR-708-5p, mmu-miR-880-3p, mmu-miR-582-5p, mmu-miR-1953, mmu-miR-125b-5p, mmu-miR-6344, mmu-miR-1306-5p, mmu-miR-136-5p, mmu-miR-877-5p, mmu-miR-467b-3p, mmu-miR-23a-5p, mmu-miR-1964-5p, mmu-miR-342-3p, mmu-miR-686, mmu-miR-696, mmu-miR-1901, mmu-miR-693-5p, mmu-miR-302b-3p, mmu-miR-1960, mmu-miR-329-3p, mmu-miR-3112-5p, mmu-miR-568, mmu-miR-674-5p, mmu-miR-467a-5p,
mmu-miR-883b-3p, mmu-miR-764-3p, mmu-miR-1955-3p, mmu-miR-471-3p, mmu-miR-1958, mmu-miR-297c-3p, mmu-miR-1197-3p, mmu-miR-374b-5p, mmu-miR-450b-3p, mmu-miR-30d-5p, mmu-miR-218-5p, mmu-miR-3108-5p, mmu-miR-666-3p, mmu-miR-500-3p, mmu-miR-142a-3p, mmu-miR-3470a, mmu-miR-202-3p, mmu-miR-323-3p, mmu-miR-362-5p, mmu-miR-20b-5p, mmu-miR-132-3p, mmu-miR-5112, mmu-miR-1941-5p, mmu-miR-876-3p, mmu-miR-3971,
mmu-miR-876-5p, mmu-miR-540-5p, mmu-miR-3100-3p, mmu-miR-208a-3p, mmu-miR-7214-5p, mmu-miR-497b, mmu-miR-24-1-5p, mmu-miR-3069-5p, mmu-miR-763, mmu-miR-302c-3p, mmu-miR-3060-3p, mmu-miR-208b-3p, mmu-miR-1264-3p, mmu-miR-369-5p, mmu-miR-3070-2-3p, mmu-miR-135a-5p, mmu-miR-804, mmu-miR-679-5p, mmu-miR-129-5p, mmu-miR-3968, mmu-miR-3091-5p, mmu-miR-465c-5p, mmu-miR-3074-2-3p, mmu-miR-703, mmu-miR-3076-3p,
mmu-miR-501-5p, mmu-miR-212-5p, mmu-miR-187-3p, mmu-miR-101b-3p, mmu-miR-511-3p, mmu-miR-697, mmu-miR-300-3p, mmu-miR-3473c, mmu-miR-3094-5p, mmu-miR-322-5p, mmu-miR-1927, mmu-miR-465a-5p, mmu-miR-342-5p, mmu-miR-3089-5p, mmu-miR-24-3p, mmu-miR-499-5p, mmu-miR-145a-5p, mmu-miR-3088-3p, mmu-miR-669g, mmu-miR-652-3p, mmu-let-7f-5p, mmu-miR-363-5p, mmu-miR-329-5p, mmu-miR-3102-3p, mmu-miR-7078-3p,
mmu-miR-194-5p, mmu-miR-883a-3p, mmu-miR-297b-3p, mmu-miR-3072-3p, mmu-miR-34c-5p, mmu-miR-467d-3p, mmu-miR-3062-5p, mmu-miR-216a-5p, mmu-miR-199a-3p, mmu-miR-532-5p, mmu-miR-3961, mmu-miR-211-5p, mmu-miR-3058-5p, mmu-miR-592-5p, mmu-miR-667-3p, mmu-miR-449a-3p, mmu-miR-365-3p, mmu-miR-712-5p, mmu-miR-344b-3p, mmu-miR-181c-5p, mmu-miR-344e-3p, mmu-miR-146a-5p, mmu-miR-203-3p, mmu-miR-3091-3p, mmu-miR-466c-5p,
mmu-miR-340-5p, mmu-miR-466m-5p, mmu-miR-466f-3p, mmu-miR-687, mmu-miR-331-5p, mmu-miR-706, mmu-miR-217-5p, mmu-miR-323-5p, mmu-miR-1907, mmu-miR-3475-3p, mmu-miR-467b-5p, mmu-miR-3079-5p, mmu-miR-3082-3p, mmu-miR-883a-5p, mmu-miR-134-5p, mmu-miR-3075-5p, mmu-miR-3471, mmu-miR-3102-5p, mmu-miR-27a-3p, mmu-miR-367-3p, mmu-miR-3099-3p, mmu-miR-425-5p, mmu-miR-30c-5p, mmu-miR-26a-5p, mmu-miR-3084-3p,
mmu-miR-668-3p, mmu-miR-5119, mmu-miR-1905, mmu-miR-3059-5p, mmu-miR-3064-5p, mmu-miR-669i, mmu-miR-32-5p, mmu-miR-452-3p, mmu-miR-3110-5p, mmu-miR-544-3p, mmu-miR-5627-5p, mmu-miR-292a-5p, mmu-miR-5101, mmu-miR-205-5p, mmu-miR-378b, mmu-miR-3103-3p, mmu-miR-7013-3p, mmu-miR-758-3p, mmu-miR-7a-5p, mmu-miR-1199-5p, mmu-miR-665-3p, mmu-miR-760-5p, mmu-miR-206-3p, mmu-miR-1967, mmu-miR-669n,
mmu-miR-679-3p, mmu-miR-1946a, mmu-miR-542-3p, mmu-miR-137-3p, mmu-miR-2139, mmu-miR-22-3p, mmu-miR-3960, mmu-miR-335-3p, mmu-miR-5098, mmu-miR-143-3p, mmu-miR-466e-3p, mmu-miR-3082-5p, mmu-miR-320-3p, mmu-miR-6973a-3p, mmu-miR-338-3p, mmu-miR-384-5p, mmu-miR-21a-5p, mmu-miR-466q, mmu-miR-704, mmu-miR-466n-5p, mmu-miR-3572-3p, mmu-miR-5110, mmu-miR-212-3p, mmu-miR-296-5p, mmu-miR-3061-3p,
mmu-miR-466m-3p, mmu-miR-126a-3p, mmu-miR-466n-3p, mmu-miR-1306-3p, mmu-miR-146a-3p, mmu-miR-3085-3p, mmu-miR-1954, mmu-miR-1897-3p, mmu-miR-489-3p, mmu-miR-466a-5p, mmu-miR-5135, mmu-miR-1906, mmu-miR-669m-3p, mmu-miR-295-3p, mmu-miR-1946b, mmu-miR-125a-5p, mmu-miR-33-5p, mmu-miR-188-3p, mmu-miR-698-3p, mmu-miR-872-5p, mmu-miR-28a-5p, mmu-miR-181a-5p, mmu-miR-1a-3p, mmu-miR-691, mmu-miR-149-5p,
mmu-miR-223-3p, mmu-miR-3473b, mmu-miR-672-5p, mmu-miR-3077-3p, mmu-miR-539-3p, mmu-miR-1912-3p, mmu-miR-7a-1-3p, mmu-miR-1894-5p, mmu-miR-742-3p, mmu-miR-292a-3p, mmu-miR-34a-3p, mmu-miR-3078-5p, mmu-miR-1903, mmu-miR-3473a, mmu-miR-16-5p, mmu-miR-669c-5p, mmu-miR-301a-3p, mmu-miR-743b-3p, mmu-let-7c-5p, mmu-miR-29c-3p, mmu-miR-3092-3p, mmu-miR-1929-5p, mmu-miR-221-3p, mmu-miR-1298-5p, mmu-miR-5127,
mmu-miR-467c-3p, mmu-miR-546, mmu-miR-1194, mmu-miR-7017-5p, mmu-miR-669m-5p, mmu-miR-5106, mmu-miR-466h-5p, mmu-miR-664-3p, mmu-miR-24-2-5p, mmu-miR-344f-3p, mmu-miR-210-5p, mmu-miR-7234-5p, mmu-miR-3473d, mmu-miR-128-3p, mmu-miR-345-3p, mmu-miR-497a-5p, mmu-miR-339-5p, mmu-miR-700-3p, mmu-miR-17-3p, mmu-miR-710, mmu-miR-291b-5p, mmu-miR-431-5p, mmu-miR-466h-3p, mmu-miR-150-5p, mmu-miR-199a-5p,
mmu-miR-713, mmu-miR-1187, mmu-miR-501-3p, mmu-miR-717, mmu-miR-1942, mmu-miR-1198-5p, mmu-miR-33-3p, mmu-miR-184-3p, mmu-miR-5124a, mmu-miR-328-3p, mmu-miR-466a-3p, mmu-miR-690, mmu-miR-693-3p, mmu-miR-466k, mmu-miR-200a-3p, mmu-miR-654-5p, mmu-miR-448-3p, mmu-miR-3067-5p, mmu-miR-1934-5p, mmu-miR-326-3p, mmu-miR-152-3p, mmu-miR-10a-5p, mmu-miR-3097-3p, mmu-miR-1251-5p, mmu-miR-3071-5p,
mmu-miR-1896, mmu-miR-340-3p, mmu-miR-384-3p, mmu-miR-29b-2-5p, mmu-miR-3083-5p, mmu-miR-302d-3p, mmu-miR-140-5p, mmu-miR-873a-5p, mmu-miR-468-3p, mmu-miR-3109-3p, mmu-miR-98-5p, mmu-miR-28b, mmu-let-7b-5p, mmu-miR-1931, mmu-miR-412-3p, mmu-miR-290a-5p, mmu-miR-1188-5p, mmu-miR-224-5p, mmu-miR-5128, mmu-miR-509-5p, mmu-miR-382-5p, mmu-miR-20a-5p, mmu-miR-5136, mmu-miR-5132-5p, mmu-miR-153-3p,
mmu-miR-125b-2-3p, mmu-miR-374c-5p
